Organism: Homo sapiens
Source: Alliance of Genome Resources disease annotations
Evidence codes: IAGP association of genotype and phenotype; IEA electronic annotation

Associated genes (1):
- SLC4A11 (solute carrier family 4 member 11): implicated, IAGP | implicated via orthology, IEA based on Slc4a11 (Mmu)

Disease: congenital hereditary endothelial dystrophy of cornea
A corneal endothelial dystrophy that has material basis in homozygous or compound heterozygous mutation in the SLC4A11 gene, which encodes a sodium borate cotransporter, on chromosome 20p13 and is characterized by thickening and opacification of the cornea, altered morphology of the endothelium, and secretion of an abnormal collagenous layer at the Descemet membrane.
Identifier: DOID:0060649
Synonyms: CHED; CHED2; congenital hereditary endothelial dystrophy of the cornea; corneal dystrophy, congenital hereditary endothelial; corneal endothelial dystrophy 2; corneal endothelial dystrophy 2, autosomal recessive
Parent terms: is a autosomal recessive disease; is a corneal endothelial dystrophy; is a physical disorder
